Factor: HOMEZ (homeobox and leucine zipper encoding)
Organism: Homo sapiens
Source: ChIP-Atlas target genes
Method: ChIP-seq peaks within 1 kb of the transcription start site, averaged over public experiments; at most 1,000 genes are listed

Genes ranked by mean peak score (1000):
NPAS4, IQSEC3, MTRNR2L2, XKR7, PABPN1, ERCC6L2, CYB5B, MTRNR2L8, ARHGEF12, PSMB7, SECISBP2L, MBIP, RPS29, HTR5A, SPRYD7, KDM3B, GSTA4, NDUFAF5, ESF1, KDM3A, CUL3, FASTKD1, DEMA1, CEP350, NR2C1,
ALS2, ARL17B, ARL17A, ARL6IP1, NGDN, MTF2, CELSR3, STK38L, S100A4, PLPPR1, SMIM8, RAB37, TCERG1, ZNF286A, HIBCH, CEP70, VTA1, NMBR, ZSCAN12, FH, DZIP3, CIP2A, PRMT5, AP3M2, IRF9,
MAPK14, NRDC, CTNNB1, MFF, MRPS30, TTC5, SPAG16, FAM135A, UBE3D, AARS2, RAP2A, L1CAM, MDP1, OPA1, HSD17B12, PIK3R3, CCNG1, CHGB, CEP120, FBXO34, OPLAH, COX7A2, ZNF512, NADK2, ZNF256,
ATP5MC3, RABGGTA, LHFPL5, CALM2, IST1, LIN54, PANK1, DENND4A, MMADHC, GLRA1, ANKS4B, YTHDC1, USP15, POLK, CERT1, RC3H2, MTFR2, CYB5R4, MCCC1, PTPN4, CDIPT, CCDC88A, CAMK2D, IREB2, BARHL1,
DDX1, GTF3C3, CCNT1, TRIP4, NUS1, TAS2R19, AIG1, BRIP1, NDUFAB1, G2E3, MED4, FAM117A, GFM1, GCA, RBM45, PARP2, RALGAPA1, EHBP1, CRB1, BTG1, SACK1D, GOT2, UCHL5, RO60, POLR2J3,
RPL15, NKIRAS1, PBXIP1, MMUT, CENPQ, INTS12, GSTCD, DTD2, MMS22L, STXBP3, BIRC6, MBNL2, ASF1A, FER, ARL14EP, ARMC1, NIP7, COG8, OXA1L, MTERF1, MRPL44, PIP4P1, CSTF1, AURKA, CD274,
EXOSC6, DEPDC1, NOL7, AHR, MRPS18C, HELQ, ASNSD1, ASDURF, CNTRL, USP53, PNPT1, CPLX2, ABCC6, FUBP1, DNAJB4, H4C12, RIMOC1, SNAP25, MARCHF7, AKR1B1, C4BPA, KIZ, DYNC2H1, TBC1D12, NLRC4,
DDX18, EXT1, CLCC1, APOB, C2orf69, PRRC2C, TESK1, RPL5, PPP1R21, MED23, ANKRD46, MIA2, SDHAF3, LSM8, SEC62, LOC101928764, ZNF221, CRBN, PBLD, HNRNPH3, FNDC3A, SCFD1, MRPS33, CCNT2, WASHC2C,
THUMPD1, RAB3GAP2, PDE1C, TMEM126B, DLG2, KPNA5, LRRC37A3, PALM2AKAP2, API5, STMN3, SRFBP1, HEATR5A, GHITM, AGK, GLG1, CYCS, CENPW, KBTBD6, MBNL3, CCNC, NAF1, FAM133B, SVIP, RNF111, ABT1,
KDM1A, EPHA10, PPP5D1P, FITM2, CALM3, FLRT3, FGA, PSMA6, HEMK2, IPO4, MED30, WDR44, RBM17, TNFRSF21, RFESD, NPPB, RANBP3, DDX3Y, SENP2, SRRM3, HP, FAM120B, PLEKHM3, NUF2, ARID4A,
CPOX, STAMBP, SDR39U1, SKAP2, ATR, ZCCHC4, HINT3, RINT1, STAT1, MRE11, EPM2A, ANKRD49, TOX4, RAB2B, VPS29, TASP1, RAD9B, NUCLEOLIN, AGBL3, USP40, YPEL5, UBE3C, PSMC1, MIA3, TJAP1,
SH3D19, EIF3F, NRL, CREBL2, ARB2A, LTV1, DUSP11, BAZ2B, PYROXD1, GOT1, GOPC, ARHGAP18, PKN2, THAP1, ZNF830, STK40, CCT6B, SLC71A3P, EFCAB11, FILIP1L, CMSS1, SEC22B, OTUD3, TMEM14B, CYP2R1,
FBXW7, CHURC1-FNTB, CHURC1, NRSN1, TANK, NOAZFP, PAFAH2, SLC25A21, ERGIC2, ARHGAP11A-SCG5, ARHGAP11A, TBCE, XKR9, TPCN2, LACTB2, BRMS1L, PDE11A, BUB1, ZMYM6, ZC3H15, OSBPL7, MTRES1, MEIS1, SPEF2, ATP5MC2,
THOC2, NOL11, AASS, RPS3A, KLLN, FRMD3, EPRS1, XPO1, NUDT15, KATNA1, STX6, VNN3P, EFNA4, C2CD5, ZNF219, ETFDH, C4orf46, INTS2, NRBF2, AGFG1, KRTAP2-3, DCAF11, WDR36, ZC3H13, KAT7,
SETDB2, H4C11, CAB39L, VMP1, SHPRH, PTRH2, PARL, MAPK8IP2, TXNDC11, PTPRN, CETN3, ZNF337, DSP, CHD8, SPRING1, RNFT2, TRAPPC6B, ORC4, MBD5, EIF5A2, WTAP, SOD2, RSPH4A, TIPRL, HSPA2,
BARD1, USP32, SNRPC, SLC33A1, PFDN4, UTP6, MSANTD4, GINS1, SLC35E2B, TCF12, THNSL1, UTP3, COPS4, PPM1H, LRRC59, PPIG, TPD52L2, DPY19L4, RPL27, MAP3K14, GORASP2, STARD13, DUSP12, TCP1, MRPL18,
CENPN, RPL17-C18orf32, RPL17, NOTCH2NLC, BCLAF1, CITED2, NBPF1, CSNK1G3, NHSL1, XRN2, SLC30A5, EFR3A, TNRC6B, TAB1, SCAND1, C6orf89, TXNDC16, GPR137C, SOX6, PTRHD1, HOXA5, CENPO, NGEF, CHMP4A, PPP1R3C,
CASP8, ZWINT, RPL24, R3HCC1, PEX3, MTRF1L, ADAT2, RPL10A, PTCD2, MRPS27, FRA10AC1, CHMP3, CARNMT1, CDC25C, HECTD1, CFAP20, CENPC, ATG5, RPS6KA5, MTIF2, DGLUCY, CDK12, C9orf72, ZGRF1, LARP7,
GMCL1, TSGA10, SOS1, POLR1F, PCNA, LDAH, ZBED11, CSNK1A1, CDS2, CCNA2, C2orf15, SRP54, TRIM44, NOMO2, STAT3, POLR3E, SCAP, RAB18, ALKBH2, PPARD, SGO2, MAD2L1BP, GTPBP2, VAMP5, SLC39A3,
ATF2, MTERF2, FBXO11, TESK2, NR2F1, NOMO3, DR1, NME1-NME2, NME1, COX16, UGT2A3, TDP1, SAXO1, RRAGA, RAB5IF, UNC80, CLCN3, ALG10B, HBS1L, METTL13, BCKDHB, CENPE, METTL8, DCAF17, MOB4,
MCM3, TMEM71, PHF20L1, LRIF1, CCN2, SRP9, UGGT1, KPNB1, EMC2, CHCHD3, WDR70, PPWD1, GTF2H2C_2, IFT38, CENPK, CCNH, CCDC50, RPL31, CDC5L, ACTR3, NHLRC1, TTR, TRMT61B, NCOA3, AJUBA,
USP54, COMMD2, TBC1D19, SLC7A6OS, SF3B6, RMDN1, PRMT7, FAM228B, H2AZ1, CDC20, COQ2, STPG2, VPS4A, IFT54, ATF7-NPFF, ATF7, SDAD1, ECT2, TTC6, SRF, NTSR2, FOXA1, SNAPC3, PARP11, L3MBTL1,
HMGCS1, CRLS1, BLOC1S5, USPL1, SNRPD1, SEC23A, MZT1, LARP1, HMGB1, BORA, RFC3, GALK2, COPS2, SMIM10L1, PRH1-TAS2R14, MRPS16, DTWD2, FOXN2, NHP2, TPRKB, MYH7B, GSS, ZNF354A, DSE, PCOTH,
MIPEP, HMGN3, CEP295, SIPA1L1, OMA1, DAB1, NOMO1, LONP2, ARL13B, ALG1, ABCC11, SRSF10, SLC12A5, PLOD2, NCAPG, SLC25A4, KANSL3, GPBP1, BZW2, ANKRD17, SMIM12, SEC14L1, FGD4, SSBP1, TBC1D15,
NPAT, ATM, ZNF184, MAP2K1, HPR, RAB1A, NMD3, IER3IP1, GTF2H2C, VGF, UAP1, PUS10, PEX13, PDE1A, ETFA, DBT, COPS8, SRRT, RAD21, NFU1, MTHFD2, CDC50A, POT1, CGRRF1, UQCRB,
TSPYL1, TRIM37, SLC22A11, CALM1, UBB, TAMM41, SIRT5, ETV4, TSFM, IFRD1, UTP25, PPP4R3B, PKIB, EXOSC9, ATXN3, TMEM161B, ROBO1, HES3, ATP7B, ALG11, PPA2, DHRS4, CRADD, ARMCX5-GPRASP2, ARMCX5,
TNPO1, TMEM170A, SULT2A1, STARD3NL, KIFAP3, GTF2H2, ZFP37, TSPYL4, RPS13, NDUFA12, GLIS2, CNEP1R1, PNPO, DDX46, MRPS31, HNRNPC, TNFSF4, KIF16B, CCDC146, VPS33A, SRSF11, SNRPB2, PMPCB, RBM48, PEX1,
SMARCA5, H4C3, DNM2, XPC, SRSF7, NDUFAF1, LSM3, KCTD9, FBXO33, CDCA2, MRPL45, A2M, ZFAND6, TIGD1, SVOP, P3H1, MMP24, HPCA, EIF4E2, UTP23, SLC30A6, ZSCAN16, SCFD2, TCIM, SLC12A6,
PPIP5K2, OGT, NEURL2, NCBP3, GIN1, CTSA, COIL, ZSCAN9, SCGN, MEST, GBE1, TMEM14C, DNTTIP2, TMCO1, SERINC1, RAPGEF6, CCDC138, ZNF92, YIPF5, TRIM74, SLC45A4, PPP2CB, NFYC, KCTD16, WDR19,
SST, LDLRAD4, FBXL17, ZNF280A, CCDC59, ALG10, TPH2, PBK, CDC16, TTC32, THADA, RGPD2, RGPD1, NUP58, MTMR9, KBTBD7, ENKUR, TOM1L2, STXBP4, RPLP0, PPM1K, DRC3, COX11, RBM25, MCOLN1,
LANCL1, DPP8, CPS1, SELENOP, REXO5, ERI2, ENPP3, CAT, NOC3L, IMPA1, DOP1A, UBE2D3, INTU, EIF4A3, TOMM40, SCN1A, KRR1, EAPP, UGT2B4, SNX17, RMDN2, MYCBP2, EIF2B4, EIF2AK1, SPTY2D1,
FRG1, COMMD8, CBFA2T2, CASP10, MICU1, GPR35, CFAP36, BNIP1, WASL, TTLL11, SMG5, RPS20, PSMD14, PNPLA8, PHLPP1, OIP5, NUSAP1, MKS1, DNAJC19, CCNL1, SF3A3, RMND5A, OSBPL8, MSMO1, DHX8,
UBXN4, NUP35, KCTD18, FASTKD2, TRMT6, RTN4, PIKFYVE, MCM8, SNRPA, ACTMAP, AHCY, ABCB10, PSPC1, MED13, GAGE2C, GAGE2B, GAGE2A, TTC14, TOMM7, STX16, RBMXL1, OGDHL, NOTCH2NLA, LEMD3, KYAT3,
CSNK2A1, PRPF18, KIFBP, UMAD1, SNRPE, PKP4, FAM53C, APOA2, ZRANB2, ZMYM1, OSGEPL1, GRM1, DNAJC24, DCDC1, ANKRD1, KDM4D, DHRS7B, CWC15, CNOT6, CDIP1, SLC25A36, SEM1, EBPL, COMMD1, MDC1,
LAMTOR1, HELB, FAM149B1, ERLIN2, ECD, CWC25, AQR, AAR2, ZNF436, PRKDC, MCM4, ZNF843, CWF19L2, CCT8, ACAT1, ZC3H6, DYNLRB2, AGGF1, PKD1L2, GPN3, GEMIN6, GCLC, FAM216A, DEPTOR, ASB6,
SAR1B, RAB5A, EFHB, ALKBH3, ACO1, MYSM1, EIF3E, ARSB, AP1AR, SCAF11, PDSS2, PDS5B, HOMEZ, FAM3C, ELMOD2, CCNB1, TIPARP, RPS15A, PRDX1, NKIRAS2, STN1, RPS7, SLC60A2, HIKESHI, GLCCI1,
ST3GAL6, NOTCH2, HIF1AN, PPP1R12A, PLGRKT, NECTIN3, MITD1, H4C4, DPEP2, ANO10, ZFAND4, TEFM, NSUN3, DHFR2, CHRNB2, RCL1, SLC71A2, METTL9, IL32, HNRNPD, ZNRF2, ZNF292, ARL8B, TRAPPC8, SCO1,
EIF2B3, E2F8, ADPRM, UBE2C, TYSND1, TDP2, RNGTT, PIGH, NECAP2, HIBADH, H2BC15, H2AC4, H2AC15, ARL4A, ACOT13, USP1, PON3, MED18, RHBDD1, IRS1, FAM168A, CDK5RAP1, ZNF207, UBE2Z, RNF216,
PPP1R3D, FAM217B, EPG5, RAD50, PRELID2, MYO1E, DCP1A, CA5A, ZBTB20, TMEM186, PMM2, NEK2, IQCB1, EAF2, STK4, RUVBL1, NUP42, NCEH1, GTPBP10, EEFSEC, TMEM181, MOB1A, IARS1, SIK2, NBR1,
CAMLG, ZNF165, CES1, BSDC1, AFTPH, WDFY1, MRPL58, WDR11, TAB3, HSD17B7, CROT, TTBK2, SRBD1, FAM177A1, CWF19L1, WDR48, STAU1, SCN11A, PIGK, DDX27, ARG2, UGP2, UCHL3, SUPT3H, SLC19A3
